structural constituent of synapse
Homo sapiens, miEAA, miRPathDB GO Molecular function mature

microRNAs (5):
hsa-miR-6876-3p, hsa-miR-626, hsa-miR-222-3p, hsa-miR-605-5p, hsa-let-7b-5p
